Organism: Homo sapiens
Source: DSigDB
Evidence: text mining of abstracts

Genes named with it (1):
- INS (insulin): PMID 23522172, 23238777, 22078072, 22192642, 19910500, 19910500

Compound: Caninsulin
